abnormally arrested meiosis I
Schizosaccharomyces pombe, PomBase single-locus phenotype annotations

A cellular process phenotype in which the first meiotic nuclear division is arrested under conditions where arrest does not normally occur.

Identifier: FYPO:0002817
Synonyms: abnormal cell cycle arrest in meiosis I; abnormally arrested first meiotic nuclear division
Parent terms: is a abnormally arrested meiosis
Child terms with annotated genes: abnormally arrested meiosis I with four spindle pole bodies (1); abnormal cell cycle arrest in meiotic prophase I with clustered telomeres (1)

Genes whose perturbation gives this phenotype (3):
- cdt2 (WD repeat protein Cdt2): cdt2delta (deletion, microscopy) PMID:12871901
- mei4 (DNA-binding forkhead transcription factor, meiotic Mei4): mei4-K81Q (amino_acid_mutation, Not assayed or wild type, microscopy) PMID:9528784; mei4-W125S (amino_acid_mutation, Not assayed or wild type, microscopy) PMID:9528784; mei4- (unknown, Not assayed or wild type, microscopy) PMID:3861929; 2 more
- mes1 (protein Mes1): mes1-K0 (amino_acid_mutation, Not assayed or wild type, microscopy) PMID:18331722; mes1-K1 (amino_acid_mutation, Not assayed or wild type, microscopy) PMID:18331722

Further genes annotated to more specific terms (1):
top2
